Compound: PD217336
Species: Homo sapiens
Database: Probes & Drugs

Targets (6):
- KMT2A (lysine methyltransferase 2A): biochemical pActivity 4.95
- ALDH1A1 (aldehyde dehydrogenase 1 family member A1): biochemical pActivity 4.55
- MCOLN3 (mucolipin TRP cation channel 3): cellular pActivity 5.8
- RORC (RAR related orphan receptor C): biochemical pActivity 4.45
- MEN1 (menin 1): biochemical pActivity 4.95
- HTT (huntingtin): biochemical pActivity 4.9
